Gene set: regulation of NMDA receptor activity
Species: Homo sapiens
Database: Harmonizome dataset GO Biological Process Annotations 2025
Link: http://amigo.geneontology.org/amigo/term/GO:2000310
Set type: biological process
Association: gene-biological process associations from curated gene annotations
Measurement: association by literature curation

Genes (10):
CCL2, CCR2, CRH, CRHBP, DAPK1, IFNG, MAPK8IP2, NLGN1, OPRM1, RELN
